GO term: catalytic activity, acting on a nucleic acid
Species: Arabidopsis thaliana
Database: Gene Ontology annotations
Description: Catalytic activity that acts to modify a nucleic acid.
Identifier: GO:0140640
Parent terms: is a catalytic activity
Child terms with annotated genes: helicase activity (151); nuclease activity (295); mRNA cytidine N-acetyltransferase activity (2); catalytic activity, acting on DNA (255); catalytic activity, acting on RNA (582); annealing activity (3)
Aspect: molecular function
Further genes annotated only to more specific terms: 841
Evidence codes: IEA electronic annotation

Genes annotated directly: enables, IEA (9):
- AT1G19340 (Methyltransferase MT-A70 family protein)
- AT5G16140 (Peptidyl-tRNA hydrolase family protein)
- AT1G34380 (5'-3' exonuclease family protein)
- AT5G38290 (Peptidyl-tRNA hydrolase family protein)
- AT1G18440 (Peptidyl-tRNA hydrolase family protein)
- AT5G19830 (Peptidyl-tRNA hydrolase family protein)
- AT1G10490 (GNAT acetyltransferase (DUF699))
- AT1G22660 (Polynucleotide adenylyltransferase family protein)
- AT3G16565 (threonyl and alanyl tRNA synthetase second additional domain-containing protein)
